GO term: nuclear pore transmembrane ring
Species: Danio rerio
Database: Gene Ontology annotations
Description: A subcomplex of the nuclear pore complex (NPC) that spans the nuclear membrane and anchors the NPC to the nuclear envelope. In S. cerevisiae, the transmembrane ring is composed of Pom152p, Pom34p, and Ndc1p. In vertebrates, it is composed of Gp210, Ndc1, and Pom121. Components are arranged in 8-fold symmetrical 'spokes' around the central transport channel. A single 'spoke', can be isolated and is sometime referred to as the Ndc1 complex.
Identifier: GO:0070762
Synonyms: NDC1 complex; NDC1 subcomplex
Parent terms: is a nuclear protein-containing complex; part of nuclear pore
Aspect: cellular component
Evidence codes: IBA biological aspect of ancestor

Genes annotated directly (1):
- ndc1 (NDC1 transmembrane nucleoporin): part of, IBA
